Phenotype: mediodorsal tooth row
Species: Danio rerio
Database: ZFIN single-gene phenotypes, by affected structure or process
Description: Tooth row that is the mediodorsal row of teeth on ceratobranchial 5 bone, located between the dorsal tooth row and ventral tooth row.
Identifier: ZFA:0001139
Synonyms: mediodorsal tooth rows
Parent terms: is a tooth row
Aspect: zebrafish anatomy

Genes whose perturbation gives this phenotype (1):
- dlx3b (distal-less homeobox 3b): (disorganized) dlx3b<zf3269/zf3269> ZDB-PUB-200304-17
